# toxic substance binding

Organism: Mus musculus
Source: Gene Ontology annotations
Aspect: molecular function
Evidence codes: IEA electronic annotation; IMP mutant phenotype; ISO sequence orthology; ISS sequence or structural similarity

Binding to a toxic substance, a poisonous substance that causes damage to biological systems.

Genes annotated directly (8):
- Ephx2 (epoxide hydrolase 2, cytoplasmic): enables, IEA; ISO
- Chrna7 (cholinergic receptor, nicotinic, alpha polypeptide 7): enables, IEA; ISO
- Phax (phosphorylated adaptor for RNA export): enables, ISO; IEA
- Tmem181a (transmembrane protein 181A): enables, IEA; ISO
- Alb (albumin): enables, ISS; IEA; ISO
- A4galt (alpha 1,4-galactosyltransferase): enables, IMP PMID:16476743
- Gucy2c (guanylate cyclase 2c): enables, ISO; IEA
- Ass1 (argininosuccinate synthetase 1): enables, ISO; IEA

Genes annotated directly: enables, ISO (7):
- Gsta4 (glutathione S-transferase, alpha 4)
- Nefm (neurofilament, medium polypeptide)
- Nefh (neurofilament, heavy polypeptide)
- Gstp1 (glutathione S-transferase, pi 1)
- Ahr (aryl-hydrocarbon receptor)
- Gstp2 (glutathione S-transferase, pi 2)
- Adgrl1 (adhesion G protein-coupled receptor L1)

Identifier: GO:0015643
Parent terms: is a binding
